# TG(18:0/20:1(11Z)/18:3(9Z,12Z,15Z))

Organism: Homo sapiens
Source: Harmonizome dataset HMDB Metabolites of Enzymes
Set type: metabolite
Association: protein-metabolite associations by manual literature curation
Measurement: association by literature curation

Genes (34):
- APOA1 (apolipoprotein A1)
- APOA4 (apolipoprotein A4)
- APOA5 (apolipoprotein A5)
- APOB (apolipoprotein B)
- APOC3 (apolipoprotein C3)
- APOE (apolipoprotein E)
- CD36 (CD36 molecule (CD36 blood group))
- CEL (carboxyl ester lipase)
- CES1 (carboxylesterase 1)
- CETP (cholesteryl ester transfer protein)
- CPT1A (carnitine palmitoyltransferase 1A)
- CPT1B (carnitine palmitoyltransferase 1B)
- CPT2 (carnitine palmitoyltransferase 2)
- DGAT1 (diacylglycerol O-acyltransferase 1)
- DGAT2 (diacylglycerol O-acyltransferase 2)
- LIPA (lipase A, lysosomal acid type)
- LIPC (lipase C, hepatic type)
- LIPE (lipase E, hormone sensitive type)
- LIPF (lipase F, gastric type)
- LIPG (lipase G, endothelial type)
- LPL (lipoprotein lipase)
- MGLL (monoglyceride lipase)
- MOGAT1 (monoacylglycerol O-acyltransferase 1)
- MOGAT2 (monoacylglycerol O-acyltransferase 2)
- MOGAT3 (monoacylglycerol O-acyltransferase 3)
- MTTP (microsomal triglyceride transfer protein)
- P4HB (prolyl 4-hydroxylase subunit beta)
- PLB1 (phospholipase B1)
- PNLIP (pancreatic lipase)
- PNLIPRP1 (pancreatic lipase related protein 1)
- PNLIPRP2 (pancreatic lipase related protein 2 (gene/pseudogene))
- PNPLA3 (patatin like domain 3, 1-acylglycerol-3-phosphate O-acyltransferase)
- PNPLA4 (patatin like domain 4, phospholipase and triacylglycerol lipase)
- SLC27A1 (solute carrier family 27 member 1)

Link: http://www.hmdb.ca/metabolites/HMDB44985
